CBFA2T3 (Homo sapiens): relations recorded in MSigDB transcription factor motif sets

CBFA2T3 controls expression of ACIN1; ACVR2A; ADD1; AKAP2; ANK3; ANXA8; ARF3; ARHGAP12; ARHGAP15; ARHGAP33; ARHGAP45; ARHGEF2; ARMCX1; ASB7; ASCL4; ATP2A2; AZIN1; B3GNT5; BATF; BATF3; BCAR3; BLOC1S1; BMPR1B; BMPR2; BOC.
CBFA2T3 controls expression of BTG4; C14orf119; C1QTNF6; C1orf198; CACNA2D3; CADM1; CALR; CBL; CCL3; CCL4; CCR1; CD101; CD28; CD6; CD69; CFAP20; CHAD; CNTD1; COA3; COL4A1; COL4A2; COL9A2; CPNE1; CRTAC1; CRTC2.
CBFA2T3 controls expression of CSMD3; CYGB; CYP17A1; CYTIP; DACT1; DIABLO; DNHD1; DRD3; DYNLL1; EDC4; EIF2B3; EIF3J; EIF5A; ELAVL3; EMP1; ENPP1; ENPP2; ENTPD3; EPB41L3; EPC2; ERG; ETF1; EVI2A; EYA1; FCER1G.
CBFA2T3 controls expression of FDCSP; FGD1; FKBP14; FLI1; FN1; FOXF2; FOXN3; FOXP3; GABRA6; GPD1; GPR171; GPX1; GRAP2; GSK3B; GZMB; HDAC9; HEY1; HHIP; HLX; HOATZ; HOXB4; HOXB6; HOXC4; HOXC6; HOXD12.
CBFA2T3 controls expression of HPCAL1; IL13; IL17RE; IL23A; IL3; IL7R; ITGB1BP2; ITGB7; JDP2; JMJD1C; KCNJ1; KCNV2; KCTD15; KRT10-AS1; KRT73; KRTAP6-3; KTN1; LEMD2; LIF; LINC00310; LINS1; LMO2; LPO; LRATD1; LRMDA.
CBFA2T3 controls expression of LRP5; LTBP1; LUC7L; LUZP1; LY9; MADD; MAFG; MAP1LC3A; MAP3K11; MDGA2; MEIOB; MEIS2; MIA2; MIR22HG; MKRN3; MMP13; MPL; MPO; MSI2; MTX1; MYL3; NAPSA; NAV3; NDUFA9; NFIX.
CBFA2T3 controls expression of NFKBIZ; NGB; NHLRC2; NR4A1; NRAS; NRSN1; NRXN1; NSMCE1; NSUN4; NUTF2; ORMDL3; OTOGL; OTP; PAFAH1B1; PALM2; PAX6; PDE3B; PDGFC; PDZD2; PDZK1; PDZRN4; PGF; PHF6; PHOX2B; PICALM.
CBFA2T3 controls expression of PIGV; PITPNC1; PPARG; PPP1R12C; PPP1R14C; PRG4; PROKR1; PRR5L; PSMA1; PTK2B; PTPN22; PTPRS; RAB34; RAB39A; RABGAP1L; RAG1; RAMP2; RASSF2; RGMA; RGS1; RGS18; RHOG; RILPL1; RIN1; RNF19B.
CBFA2T3 controls expression of RNF43; RPA3; RTL3; RUNX1; RUNX2; RYBP; S100A9; SASH3; SCN2A; SCRN1; SDF2L1; SELENOH; SEPTIN9; SGIP1; SHOX2; SLA2; SLC12A6; SLC26A7; SLC2A3; SLC32A1; SLC36A2; SLC37A2; SLC37A4; SNTB2; SOST.
CBFA2T3 controls expression of SOX5; SP6; SPIB; SREBF2; SRSF4; STAT2; STON1; STON1-GTF2A1L; STRC; SULF1; SUPT16H; SUPT4H1; TACSTD2; TAFAZZIN; TAGAP; TBK1; TBX5; TGM4; THBS3; TIGIT; TLCD5; TLE3; TMEM101; TMEM109; TMEM117.
CBFA2T3 controls expression of TMEM151A; TMEM158; TMEM62; TMEM86A; TNFSF4; TP63; TRPM8; TSC22D3; TSSK2; TUBB4A; UBALD2; UBE2E1; UBL3; UQCRFS1; VIM; VRK1; WDR81; WNK4; WWC2-AS2; XCL1; XCL2; ZBTB8A; ZFHX3.
CBFA2T3 has its expression controlled by ETS1; HSF1; HSF2; MAZ; MYOD1; NHLH1; PAX4; REPIN1; SMAD3; SMAD4; SP1; SPI1; SREBF1; TAL1; TCF12; TCF3; TCF4; TFAP4; ZBTB18.